Gene set: LINC01934
Species: Homo sapiens
Database: Enrichr library lncHUB lncRNA Co-Expression
Set type: genes whose expression correlates most with the named gene across public RNA-seq samples
Resource: https://amp.pharm.mssm.edu/lnchub/

Genes (100):
RAG2, LCP2, IL12RB1, SAMD3, ARHGAP15, CD7, SEPTIN1, GPSM3, RHOH, P2RY10, RNASEH2B, SASH3, LIMD2, CXCR6, GZMK, CD247, TRAF3IP3, LAT, PVRIG, CD3G, TBC1D10C, RASAL3, GMFG, TMIGD2, OR10R2,
WAS, CD8B, ARHGAP9, DNTT, VAV1, PTPRC, CD1D, CD1E, CEP128, SLAMF6, ACAP1, PYHIN1, PDCD1, CERKL, CD3E, SIRPG, ARHGAP30, AIF1, FYB1, MZB1, ICOS, TMEM131L, CD2, ITK, SLAMF1,
RCSD1, CD3D, IL16, RAC2, ZNF101, CBFA2T3, CD48, CD8A, CD1A, GRAP2, CD28, CD5, HCST, SLFN12L, ADA, TIPE2, TCF7, SNX20, PTPRCAP, APBB1IP, PTCRA, SLA, CCR9, C12orf42, SH2D1A,
THEMIS, ITGAL, CARMIL2, NFATC3, CRTAM, ZAP70, CXorf65, CD1B, SIT1, UBASH3A, GIMAP2, CD1C, IL2RG, BCL11B, IKZF1, TRAT1, FAM78A, CD4, LCK, DEF6, PTPN7, LTB, NLRC3, CD6, LY9
